microRNA set: negative regulation of cardiac muscle cell proliferation (GO:0060044)
Species: Rattus norvegicus
Database: miEAA, GO Annotations indirect mature

microRNAs (10):
rno-miR-1-3p, rno-miR-132-3p, rno-miR-144-3p, rno-miR-21-3p, rno-miR-21-5p, rno-miR-212-3p, rno-miR-216a-5p, rno-miR-26a-5p, rno-miR-26b-5p, rno-miR-351-5p
